# PEG3 (paternally expressed 3)

Organism: Homo sapiens
Source: ChEA3 tissue library, prostate
Content: genes co-expressed with the factor in samples of this tissue

Co-expressed genes (300):
DSEL, NCAM2, USP9Y, NUP93, RIMS1, CSMD1, PCDH11Y, RP11-195E2.1, FBXL17, ZNF132, GPR158, SVIP, AIDA, LUZP2, PRKD1, PMS2, KLHL1, ZIK1, DSC2, SLITRK3, MANEA, ZNF772, MAP1B, MMP16, NETO1,
CPNE3, PLGRKT, FOLH1, RP11-1275J23.3, VTA1, GASK1B, CLCN3, HACL1, KCNN2, MTCO3P38, PLCB4, ZNF728, GUSBP9, OCLN, BROX, TMEM144, ADGRG6, RP11-586K12.5, ADRA2A, GTF2H2C, PABPC5, RAB26, HOGA1, GPR63, DDC,
MYO6, IGF2R, PCDHB5, MTND4LP10, RBMY2XP, KDM6A, MYH10, MYRIP, MIMS2, EIF4A1P4, PLEKHB1, MARVELD2, ZNF730, LRBA, ZNF736, BX255923.2, GUSBP1, SYCE3, CTC-359D24.3, ZNF680, AIG1, C16orf96, UFL1, DDO, PRMT9,
RBMY2WP, UBFD1, GRB10, ZBBX, GULP1, RP11-288G3.4, ZBTB43, OR10G7, SESN1, NAT2, ZFP28, STEAP1, GRK1, ST7, BARD1, RP11-124L9.6, HACD3, BOLA3P3, TULP4, RP11-555K2.2, GTF2H2, FECH, TUBB4A, ST13, JAK2,
TRPS1, KRABD2, PPP3CA, DENND1B, RP11-285M22.2, CTC-308K20.3, CNDP2, SHROOM2P1, PEBP1, SEPTIN11, PNPO, ZNF676, FRG1GP, HTR2C, TSPYL1, AC024937.4, ZNF582, WDR88, ST3GAL1, ZNF253, PDE10A, ATP1B1, ZNF491, HSPA8P8, EFL1P2,
MID1IP1, PRKAA1, CBX6, ZNF648, NUP54, H3C6, SLC30A4, MRPS27, ADAMTS1, ZFY, MTRNR2L3, ZNF883, TTC8, FGFRL1, F8, CH507-145C22.2, SALL2, GRIK1, CFAP263, STRBP, CMTM4, TTLL6, LYPD8, SERBP1P4, PIK3R2,
APH1B, ACKR3, CTC-830E23.1, SLC22A2, GTF2H2B, BDP1, MME, SEMA6A, AC133551.1, AKTIP, PTCD2, EFHC2, ADGRL1, CDC42BPA, HEPN1, PCYOX1L, ALOX15, DDX6, TDP1, GRSF1, EPM2AIP1, TRIM49D1, MACIR, ECHDC3, MCCC1,
RP11-630I5.1, BP-21264C1.1, OR13K1P, MRFAP1L1, AC140725.8, SETD7, SUCLG2, PCDHGB1, THNSL2, RNF224, WSB2, SLC22A3, RP11-462H3.2, TLE6, EEPD1, TP53TG3B, MEX3C, NEDD8-MDP1, MYNN, CCNI, GPRASP2, NSD1, TIGD7, ROGDI, ZNF625,
SEPTIN3, DGKH, WNK3, SNX18P13, TRAM1L1, LYNX1, SEC23B, NRG3, MAOA, USP22, THNSL1, EXOC3L1, MTMR4, GSE1, FAM27D1, TBC1D9, ZNF542P, AGA, TMEM140, SLC30A9, ZNF610, MICU3, FAM218A, ZIC2, TBC1D5,
PTK2B, EPB41L4B, GDF1, RP11-40A7.2, ZNF658B, STEAP2, RP11-341B24.3, TARS3, NALF2, RASSF3, GYG2, HERC3, HDHD2, BX842568.2, FAN1, RDH12, MOAP1, GLYATL1, CCDC78, MIA3, RP11-350J20.9, AC009310.1, MYCBP2, TAF7, CDH12,
ZNF433, JPT2, FOXF2, TFAMP1, RABL3, ECH1, SYNE4, EEF1A2, UBA3, BTD, CDK8, AC009237.8, NIPSNAP1, SRSF8, KBTBD7, ZNF717, SAMD15, SNX18P23, TP53TG3F, AC003045.1, SNRPN, ZNF879, DUSP8, ZNF606, RMND5A,
BDP1P, ALDH6A1, ACAT1, CH17-140K24.8, CYFIP2, TLE3, PTGR2, WDR72, SHTN1, AGPAT3, ANKRD28, EFCAB11, SEL1L3, RBL2, FBXO28, TK2, PPP1R10, FRMPD1, PHKB, RLN2, AC006116.13, FAM111A, AP1G1, ATP6V1A, FZD3
